GO term: mismatch repair
Species: Schizosaccharomyces pombe
Database: Gene Ontology annotations
Description: A system for the correction of errors in which an incorrect base, which cannot form hydrogen bonds with the corresponding base in the parent strand, is incorporated into the daughter strand. The mismatch repair system promotes genomic fidelity by repairing base-base mismatches, insertion-deletion loops and heterologies generated during DNA replication and recombination.
Identifier: GO:0006298
Synonyms: MMR
Parent terms: is a DNA repair
Child terms with annotated genes: meiotic mismatch repair (2); mismatch repair involved in maintenance of fidelity involved in DNA-dependent DNA replication (1)
Aspect: biological process
Evidence codes: EXP inferred from experiment; IBA biological aspect of ancestor; IDA direct assay; IEA electronic annotation; IGI genetic interaction; IMP mutant phenotype; TAS traceable author statement

Genes annotated directly (14):
- exo1 (exonuclease I Exo1): involved in, IGI with pms1 PMID:9871115; IGI with msh2 PMID:9871115; IBA
- hnt3 (aprataxin-like protein): involved in, IDA PMID:26007660
- mlh1 (MutL family protein Mlh1): involved in, IEA; IBA
- msh1 (mismatch repair ATPase msh1): involved in, IEA
- msh2 (DNA mismatch repair protein): involved in, IMP PMID:9858548; IGI with pms1 PMID:9871115; IGI with exo1 PMID:9871115; IEA; 1 more
- msh3 (DNA mismatch repair protein): involved in, IBA
- msh6 (DNA mismatch repair protein): involved in, IMP PMID:11333218; IEA; IBA
- myh1 (DNA adenine glycosylase Myh1): involved in, IMP PMID:11683277; IDA PMID:9737967; IBA
- pcn1 (DNA polymerase delta processivity factor): involved in, IBA
- pms1 (MutL family mismatch-repair protein Pms1): involved in, IGI with msh2 PMID:9871115; IGI with exo1 PMID:9871115; IEA; IBA
- rhp41 (DNA repair protein Rhp41): involved in, IGI with rhp42 PMID:12807767; IBA
- rhp42 (DNA repair protein Rhp42): involved in, IGI with rhp41 PMID:12807767; IBA
- ssb3 (DNA replication factor A subunit Ssb3): involved in, IBA
- uve1 (endonuclease Uve1): involved in, EXP PMID:10373519; IMP PMID:10373519; IBA

Shown not to apply (1):
- msh3 : involved in, TAS PMID:11333218

Further genes annotated to more specific terms (1):
- rnh201 (ribonuclease H2 complex subunit Rnh201)
